microRNA set: regulation of axon diameter (GO:0031133)
Species: Mus musculus
Database: miEAA, GO Annotations indirect mature

microRNAs (43):
- mmu-let-7b-5p
- mmu-miR-105
- mmu-miR-124-3p
- mmu-miR-129-1-3p
- mmu-miR-129-2-3p
- mmu-miR-136-5p
- mmu-miR-150-5p
- mmu-miR-1896
- mmu-miR-291a-3p
- mmu-miR-294-3p
- mmu-miR-295-3p
- mmu-miR-302a-3p
- mmu-miR-302b-3p
- mmu-miR-302d-3p
- mmu-miR-3064-5p
- mmu-miR-3085-3p
- mmu-miR-329-3p
- mmu-miR-34b-5p
- mmu-miR-362-3p
- mmu-miR-448-3p
- mmu-miR-466d-5p
- mmu-miR-466f-3p
- mmu-miR-466i-3p
- mmu-miR-466i-5p
- mmu-miR-466k
- mmu-miR-466l-5p
- mmu-miR-466n-5p
- mmu-miR-511-3p
- mmu-miR-5127
- mmu-miR-532-3p
- mmu-miR-669a-5p
- mmu-miR-669f-5p
- mmu-miR-669h-3p
- mmu-miR-669i
- mmu-miR-669j
- mmu-miR-669k-3p
- mmu-miR-669l-5p
- mmu-miR-669p-5p
- mmu-miR-675-3p
- mmu-miR-743a-3p
- mmu-miR-743b-3p
- mmu-miR-758-3p
- mmu-miR-804
